# PRUCALOPRIDE

Organism: Homo sapiens
Source: Probes & Drugs

Targets (10):
- ACHE (acetylcholinesterase (Yt blood group)): biochemical pActivity 4.57
- ADRA1A (adrenoceptor alpha 1A): cellular pActivity 4.82
- ADRA2C (adrenoceptor alpha 2C): biochemical pActivity 4.85
- AP4S1 (adaptor related protein complex 4 subunit sigma 1): biochemical pActivity 5.43
- DRD4 (dopamine receptor D4): biochemical pActivity 5.63
- HTR1A (5-hydroxytryptamine receptor 1A): biochemical pActivity 5.21
- HTR3A (5-hydroxytryptamine receptor 3A): biochemical pActivity 4.97
- HTR4 (5-hydroxytryptamine receptor 4): agonist, partial agonist; biochemical pActivity 7.8; cellular pActivity 8.34; drug target
- KCNH2 (potassium voltage-gated channel subfamily H member 2): biochemical pActivity 5.39
- PTGS1 (prostaglandin-endoperoxide synthase 1): biochemical pActivity 4.63
